# NEURODEVELOPMENTAL DISORDER WITH EPILEPSY AND BRAIN ATROPHY

Organism: Homo sapiens
Source: Rat Genome Database disease ontology annotations
Evidence codes: IAGP association of genotype and phenotype

This disease is an autosomal recessive disorder characterized by early-onset progressive myoclonus epilepsy with ataxia.

Genes annotated directly (1):
- ATP6V0A1 (ATPase H+ transporting V0 subunit a1): IAGP from ClinVar; IAGP from OMIM; IAGP from ClinVar PMID:25741868

Identifier: DOID:9008621
Synonyms: NEDEBA
Parent terms: is a epilepsy; is a Neurodevelopmental Disorders; is a Atrophy
